46,XX sex reversal 4
Danio rerio, Alliance of Genome Resources disease annotations

A 46,XX sex reversal that has material basis in heterozygous mutation in the NR5A1 gene on chromosome 9q33.3.

Identifier: DOID:0111764
Synonyms: SRXX4
Parent terms: is a autosomal dominant disease; is a 46,XX sex reversal
Evidence codes: IEA electronic annotation

Associated genes (2):
- nr5a1a (nuclear receptor subfamily 5, group A, member 1a): implicated via orthology, IEA based on NR5A1 (Hsa)
- nr5a1b (nuclear receptor subfamily 5, group A, member 1b): implicated via orthology, IEA based on NR5A1 (Hsa)
